Organism: Homo sapiens
Source: Harmonizome dataset Pathway Commons Protein-Protein Interactions
Set type: interacting protein
Association: protein-protein associations from low-throughput or high-throughput protein-protein interaction data
Measurement: association by data aggregation

Genes (327):
DENND3, SUCLG1, TPP1, DDX51, QPCTL, TNPO1, TXN, RBFOX2, CDC26, UBTF, C4A, RBM39, TYK2, TMPRSS11A, NPR1, MYO18A, ABCB1, NRDC, POLG, RAD50, RRM1, NPTX2, SMTN, KCNG3, ZC3H7B,
PRR11, CROCC, TPH1, TRPM1, YAF2, BRWD1, MRGBP, HSPB1, SQOR, ZNF354B, ACACB, EXOSC1, AGPAT1, SLC25A10, TRAK1, ST6GALNAC6, TBL2, ATP5PO, CDC42EP1, ARFGAP1, HOXB5, PLOD2, UBA52, DNAH8, FAF2,
PPA2, CHAF1B, PLA2G4A, SMC6, PALD1, BOP1, GTF3C4, PFDN2, BAHCC1, ZNF740, FOXC2, MAGEB10, MED12L, ELFN1, RPS21, ABRA, PDHA2, PTBP1, NUP98, MAST4, PITX2, LGALS1, GFPT1, CYP2U1, FANCM,
MAX, TUFM, SEC11C, CACNA1G, DENND6B, AIFM2, CAVIN3, TMEM131L, SIAH1, SPATA31H1, NAV3, ETV3, RPRD2, KIF20B, FERMT3, PKM, MAP3K1, PIGC, CDV3, RFX7, KIAA0319, MAP3K7, CPSF2, PDS5B, H1-1,
LUZP1, FOSL2, ITGAL, PLEKHH1, TRRAP, CNOT4, LOX, CKAP4, MTRF1, MUC5AC, BRD10, SHANK2, TRAP1, KARS1, LENG1, BPTF, PSMD2, HSD17B4, MAGI1, AGK, LBX2, CRIP2, NPC1L1, SYNE1, PML,
ABCA1, FN1, ADNP, TRABD2A, MAP7D1, SERPINH1, UBC, LCN12, CBFB, ETV6, HIRA, UBA1, USP36, CTR9, ZBTB18, MUC3A, PCBP2, DYNLRB1, RPS2, CLSTN1, MCM4, EP400, MIB1, CSMD2, RRP1B,
MYO1D, ZNF512B, NFIL3, KDM5B, HADHB, TNR, CTBP1, CCM2L, XKRX, PRRC2A, ARID5B, NAIP, GSK3B, LIMS1, TEX2, MRTFA, CFL1, RBM10, USP10, RIMS2, OPHN1, HNRNPC, DIP2B, ANLN, HOXA10,
KMT2A, RALGAPA1, PADI2, ERBIN, RUNX2, WIPF1, TAF2, SNX19, TUBA4A, MATN4, BICRA, FRMD6, GPR158, RPL26L1, USP48, MAP3K5, LGALS7B, FZD10, TULP3, JUN, KIF12, CDK6, PGD, ALPK3, MYC,
ARID4B, PDLIM4, DNAJB12, SUCLG2, PSMC1, SH3RF1, MAP1A, RPS27L, ATP5F1C, TDG, NCOR2, CDK5RAP2, ZZEF1, ZNF541, CEP170, SIPA1L3, PRKAR1B, SAMD9L, UQCRFS1, AHNAK, MRPL14, ADAMTS20, POLR3A, XYLT1, H2AC4,
SIN3A, H2BC14, GEMIN5, MFHAS1, CALD1, ACTC1, TUBB6, PHF20, RAG1, NOMO2, H3-3A, SHE, PRG4, FLNA, SNRPF, ATP6V1D, RBFA, LRP1B, BUB1, ZFHX3, AP4B1, DACT1, CLEC11A, SBNO2, DDX24,
WDFY3, IGF2BP2, KALRN, OTUD4, SMYD4, NCOR1, MCF2L2, ZNF586, TNS2, TENM2, CNOT11, ZNF703, IMMT, RPS16, GABRR1, CALCOCO2, RPL14, INSM1, CSF1, IL16, FZR1, DDX47, SDHA, PPP2R3B, DYNC1LI1,
TNS1, SNRPD2, CEP55, SMARCA5, SP1, MCTP2, SETX, SF3B3, HCFC2, ERP44, PPIP5K2, SGO2, ZC3H18, TNFRSF18, FRMPD4, RAB11FIP5, DHX58, AHNAK2, PSMA3, CENPV, EHHADH, H2AZ1, POP4, ZBTB40, MIDEAS,
AJAP1, SDF4, TUBB3, PHF6, FAM117B, HK1, KANK2, DIRAS2, FASTKD1, CYBA, RPP30, DUSP15, SACS, ARG1, ACACA, ATM, ITCH, OBSCN, ZNF106, ABCA9, IL1B, RUNX1, CNTN5, PREX2, EPC1,
DPM1, CFAP91

Gene set: KLF10
Kruppel-like factor 10. This gene encodes a member of a family of proteins that feature C2H2-type zinc finger domains. The encoded protein is a transcriptional repressor that acts as an effector of transforming growth factor beta signaling. Activity of this protein may inhibit the growth of cancers, particularly pancreatic cancer. Alternative splicing results in multiple transcript variants. [provided by RefSeq, Jun 2013] (NCBI Entrez Gene Database, 7071)
Link: http://www.ncbi.nlm.nih.gov/gene/7071
